Organism: Homo sapiens
Source: ChEA3 tissue library, lymphatic
Content: genes co-expressed with the factor in samples of this tissue

Co-expressed genes (300):
SHPRH, BIRC6, FRYL, AC008072.1, VPS13B, ZBED6, ZNF236, CHD9, KDM5A, TMEM14EP, VCPIP1, REV3L, ALMS1, MYO9A, ADAMTSL3, SMAD2, TBCK, CEP350, POU5F2, KMT2C, TRDMT1, ATAD2B, NSD1, MBD5, XRN1,
UBR1, CPLANE1, AKAP9, PHF3, JMJD1C, BLTP1, MYCBP2, HTN3, MGA, CCDC7, GADL1, RNF169, PIK3C3, EMSY, ZNF460, ZNF670-ZNF695, ASH1L, LINC02898, USP34, USP37, MACF1, ZNF141, ZNF233, MED13, ZNF493,
USF3, LRRTM4, NCOR1, GDAP2, AC002543.2, CHD6, BRD10, ZNF484, TAS2R30, BAZ2B, ATP9B, VPS13C, CPSF2, PCDHA4, CCDC90B, MAML2, AL023806.1, PATE4, APC, CSNK1G3, SETX, WDPCP, TRIP11, VWA8, RP11-274B21.1,
ATE1, BPTF, RPAP2, ALG11, TMEM182, RTTN, ACOT11, AC092881.1, ZNF66, CNOT1, ARID2, DNAJC16, XPO4, FRK, FBXL4, WFDC11, RP11-454F8.2, SPICE1, RGR, SCAPER, PDS5B, ZC3H11D, ARFGEF1, KCNV1, NOPCHAP1,
VPS13D, OLA1P3, FGF13, RP4-814D15.1, MYLK3, NBAS, ZNF268, ZNF451, TNRC6B, PDE12, HUWE1, AC159540.14, ZNF573, RP11-484L7.2, PHIP, BRWD1, ANKRD17, RP11-536C10.3, ZNF124, RIF1, KDM4C, ATF7IP, RP11-9J18.1, WDR7, PGM5P2,
PCM1, PHC3, GSG1, CHD8, SLF2, CDKL5, MDN1, CYP20A1, UTY, INO80D, GNL3L, MTRNR2L1, TBC1D5, DDX6, KIAA1328, TUT7, KAT7, HEATR5B, ANKRD36C, SBNO1, TRAF6, ZNF678, RICTOR, AFG2A, LNPEP,
PPIP5K2, SRBD1, ZNF445, NPAT, TRPM7, ZNF654, RAD54L2, MIPOL1, MSH3, SCAF11, ASCC3, TOGARAM1, HECTD4, MKLN1, STAG1, RP11-307A17.2, CEP97, ZNF644, USP9X, H1-4, ANKRD44, EFCAB3, NCOA3, ZNF100, INSYN2B,
TP53BP1, FAM228B, DOP1A, NIPBL, MED17, ZNF557, FBXO38, RP11-182I10.2, MTRNR2L12, TASOR, TTC34, CENPC, ZNF292, SMG1, HERC1, DMXL1, CLASP2, LCLAT1, TET2, NHLRC2, LHFPL5, ZNF776, ZSCAN12, PLEKHM3, LDHAL6CP,
ANKRD36, PRR14L, VTI1A, MAB21L3, PDE6A, CDH8, MTR, CHP2, MAP3K1, SUCLG2P4, CLASP1, UBR2, ERBIN, RP11-176H8.1, BCAS3, FAM241A, ZNF585B, FER, CCDC169, ZNF121, ZNF782, RBM15, AQR, RP11-767N6.2, ATR,
AC069063.2, ZNF148, RP11-455G16.1, PDK1, ZFX, ZNF81, SLC30A7, TUT4, CCDC141, MTRNR2L8, ZNF790, ACAP2, UTRN, EPPIN, EP300, TRIP12, SPG11, INTU, CEP295, RP11-226E21.4, SLC3A1, ZNF852, AC008565.1, METTL25, DICER1,
ZNF737, DPP8, RYKP1, ZBTB20, ASB7, ERCC6L2, ZNF586, AKR1B15, ZNF41, HELZ, SHOC2, RP11-402K9.1, CLN5, ZNF674, RAB11FIP1P1, ST7L, TAS2R18P, AGO3, C4orf36, JARID2, PIBF1, RP11-102M11.1, CCDC91, POFUT3, GSTO2,
SP4, DIP2B, ZNF492, KRT18P31, SMG1P3, VPS50, KANSL1, RP11-449H3.3, RGPD8, NEMP2, POMK, AC096921.2, KMT2A, RREB1, ZNF28, TECRL, MIS18BP1, RESF1, CYB5R4, KLHL24, WDFY2, ZNF879, TAS2R31, TMEM131L, FAM117B

Transcription factor: ZNF407 (zinc finger protein 407)
